# negative regulation of receptor recycling

Organism: Mus musculus
Source: Gene Ontology annotations
Aspect: biological process
Evidence codes: IBA biological aspect of ancestor; IEA electronic annotation; ISO sequence orthology

Any process that stops, prevents, or reduces the rate of receptor recycling.

Genes annotated directly (1):
- Trat1 (T cell receptor associated transmembrane adaptor 1): acts upstream of or within, ISO PMID:11390434 | involved in, IBA

Genes annotated directly: involved in, IEA; ISO (4):
Ap1ar, Ldlr, Optn, Pcsk9

Identifier: GO:0001920
Synonyms: down regulation of receptor recycling; down-regulation of receptor recycling; downregulation of receptor recycling
Parent terms: is a regulation of receptor recycling; is a negative regulation of macromolecule metabolic process; is a negative regulation of signaling
Regulates: negatively regulates receptor recycling
